GO term: SH3 domain binding
Species: Drosophila melanogaster
Database: Gene Ontology annotations
Description: Binding to a SH3 domain (Src homology 3) of a protein, small protein modules containing approximately 50 amino acid residues found in a great variety of intracellular or membrane-associated proteins.
Identifier: GO:0017124
Parent terms: is a protein domain specific binding
Aspect: molecular function
Evidence codes: IDA direct assay; IPI physical interaction

Genes annotated directly (7):
- Ack (Activated Cdc42 kinase): enables, IDA PMID:11773052
- cindr (CIN85 and CD2AP related): enables, IDA PMID:20385776
- ena (enabled): enables, IDA PMID:10220404; IPI with Abl PMID:7535279
- mim (missing-in-metastasis): enables, IDA PMID:20385776
- Pak (p21-activated kinase): enables, IPI with dock PMID:10399914
- Pi3K68D (Phosphatidylinositol 3-kinase 68D): enables, IPI with drk PMID:14701751
- RhoGAP92B (Rho GTPase activating protein at 92B): enables, IPI with Cip4 PMID:21041451
